Organism: Drosophila melanogaster
Source: Alliance of Genome Resources disease annotations
Evidence codes: IEA electronic annotation

Associated genes (63):
- 5-HT1A (5-hydroxytryptamine (serotonin) receptor 1A): marker via orthology, IEA based on Htr1a (Rno) | implicated via orthology, IEA based on HTR1B (Hsa)
- 5-HT1B (5-hydroxytryptamine (serotonin) receptor 1B): implicated via orthology, IEA based on HTR1B (Hsa) | marker via orthology, IEA based on Htr1a (Rno)
- 5-HT2B (5-hydroxytryptamine (serotonin) receptor 2B): implicated via orthology, IEA based on HTR2A (Hsa); IEA based on Htr2a (Rno), Htr2c (Rno)
- amd (alpha methyl dopa-resistant): implicated via orthology, IEA based on DDC (Hsa); IEA based on bas-1 (Cel)
- Apc (APC-like): implicated via orthology, IEA based on APC2 (Hsa)
- Apc2 (Adenomatous polyposis coli 2): implicated via orthology, IEA based on APC2 (Hsa)
- AstA-R1 (Allatostatin A receptor 1): implicated via orthology, IEA based on GALR1 (Hsa)
- AstA-R2 (Allatostatin A receptor 2): implicated via orthology, IEA based on GALR1 (Hsa)
- AstC-R2 (Allatostatin C receptor 2): implicated via orthology, IEA based on OPRM1 (Hsa), Oprl1 (Rno); IEA based on OPRM1 (Hsa)
- Ca-Ma2d (Ca[2+] channel Muscle-specific alpha2/delta subunit): implicated via orthology, IEA based on unc-36 (Cel)
- CG31294 (uncharacterized protein): implicated via orthology, IEA based on TTC12 (Hsa)
- CG34274 (uncharacterized protein): implicated via orthology, IEA based on TTC12 (Hsa)
- CG34297 (uncharacterized protein): implicated via orthology, IEA based on TTC12 (Hsa)
- CG6980 (uncharacterized protein): implicated via orthology, IEA based on TTC12 (Hsa)
- CrebB (Cyclic-AMP response element binding protein B): marker via orthology, IEA based on CREB1 (Hsa)
- Cyp18a1 (Cytochrome P450 18a1): implicated via orthology, IEA based on CYP2A6 (Hsa), CYP2B6 (Hsa); IEA based on CYP2B6 (Hsa)
- Cyp303a1 (Cytochrome P450 303a1): implicated via orthology, IEA based on CYP2B6 (Hsa); IEA based on CYP2A6 (Hsa), CYP2B6 (Hsa)
- Cyp305a1 (Cytochrome P450 305a1): implicated via orthology, IEA based on CYP2B6 (Hsa)
- DAT (Dopamine transporter): implicated via orthology, IEA based on SLC6A3 (Hsa)
- Ddc (Dopa decarboxylase): implicated via orthology, IEA based on bas-1 (Cel); IEA based on DDC (Hsa)
- Dop1R2 (Dopamine 1-like receptor 2): implicated via orthology, IEA based on dop-4 (Cel)
- Dop2R (Dopamine 2-like receptor): implicated via orthology, IEA based on DRD2 (Hsa)
- Eaat2 (Excitatory amino acid transporter 2): implicated via orthology, IEA based on Slc1a2 (Rno)
- Egfr (Epidermal growth factor receptor): marker via orthology, IEA based on Egfr (Rno)
- Epac (Exchange protein directly activated by cAMP): implicated via orthology, IEA based on RAPGEF3 (Hsa)
- Fas2 (Fasciclin 2): implicated via orthology, IEA based on NCAM1 (Hsa)
- Fign (Fidgetin): implicated via orthology, IEA based on FIGNL1 (Hsa)
- Fim (Fimbrin): implicated via orthology, IEA based on LCP1 (Hsa)
- GABA-B-R1 (metabotropic GABA-B receptor subtype 1): implicated via orthology, IEA based on GABBR1 (Hsa)
- GABA-B-R2 (metabotropic GABA-B receptor subtype 2): implicated via orthology, IEA based on GABBR2 (Hsa) | marker via orthology, IEA based on Gabbr2 (Rno)
- gb (genderblind): marker via orthology, IEA based on Slc7a11 (Rno)
- kay (kayak): marker via orthology, IEA based on FOS (Hsa), Fos (Rno)
- krz (kurtz): implicated via orthology, IEA based on ARRB2 (Hsa)
- mAChR-A (muscarinic Acetylcholine Receptor, A-type): implicated via orthology, IEA based on CHRM5 (Hsa)
- nAChRalpha1 (nicotinic Acetylcholine Receptor alpha1): implicated via orthology, IEA based on CHRNA5 (Hsa); IEA based on CHRNA4 (Hsa), CHRNA5 (Hsa), CHRNA6 (Hsa), CHRNB3 (Hsa); IEA based on CHRNA5 (Hsa), CHRNA6 (Hsa), CHRNB3 (Hsa)
- nAChRalpha2 (nicotinic Acetylcholine Receptor alpha2): implicated via orthology, IEA based on CHRNA4 (Hsa)
- nAChRalpha3 (nicotinic Acetylcholine Receptor alpha3): implicated via orthology, IEA based on CHRNA5 (Hsa), CHRNA6 (Hsa), CHRNB3 (Hsa); IEA based on CHRNA3 (Hsa), CHRNA5 (Hsa); IEA based on CHRNA3 (Hsa), CHRNA4 (Hsa), CHRNA5 (Hsa), CHRNA6 (Hsa), CHRN
- nAChRalpha4 (nicotinic Acetylcholine Receptor alpha4): implicated via orthology, IEA based on CHRNA5 (Hsa), CHRNA6 (Hsa), CHRNB3 (Hsa); IEA based on CHRNA5 (Hsa)
- nAChRalpha5 (nicotinic Acetylcholine Receptor alpha5): implicated via orthology, IEA based on acr-15 (Cel), acr-16 (Cel), acr-19 (Cel)
- nAChRalpha6 (nicotinic Acetylcholine Receptor alpha6): implicated via orthology, IEA based on acr-11 (Cel), acr-15 (Cel), acr-16 (Cel), acr-19 (Cel), acr-
- nAChRalpha7 (nicotinic Acetylcholine Receptor alpha7): implicated via orthology, IEA based on acr-11 (Cel), acr-15 (Cel), acr-16 (Cel), acr-19 (Cel), acr-
- nAChRbeta1 (nicotinic Acetylcholine Receptor beta1): implicated via orthology, IEA based on CHRNA5 (Hsa), CHRNB3 (Hsa), CHRNB4 (Hsa); IEA based on CHRNA5 (Hsa), CHRNB3 (Hsa); IEA based on CHRNA5 (Hsa)
- nAChRbeta2 (nicotinic Acetylcholine Receptor beta2): implicated via orthology, IEA based on CHRNA5 (Hsa); IEA based on CHRNA5 (Hsa), CHRNA6 (Hsa), CHRNB3 (Hsa)
- nAChRbeta3 (nicotinic Acetylcholine Receptor beta3): implicated via orthology, IEA based on acr-18 (Cel)
- Nmdar2 (NMDA receptor 2): implicated via orthology, IEA based on GRIN2B (Hsa)
- norpA (no receptor potential A): implicated via orthology, IEA based on egl-8 (Cel)
- NPFR (Neuropeptide F receptor): implicated via orthology, IEA based on NPY1R (Hsa)
- Nrx-1 (Neurexin 1): implicated via orthology, IEA based on NRXN3 (Hsa)
- Octalpha2R (alpha2-adrenergic-like octopamine receptor): implicated via orthology, IEA based on ADRA2A (Hsa)
- phtm (phantom): implicated via orthology, IEA based on CYP2B6 (Hsa)
- ple (pale): implicated via orthology, IEA based on cat-2 (Cel)
- raptor (raptor): implicated via orthology, IEA based on RPTOR (Hsa)
- Rbpn-5 (Rabaptin-5): marker via orthology, IEA based on Rabep2 (Rno)
- SecCl (Secretory chloride channel): implicated via orthology, IEA based on HTR3A (Hsa)
- sNPF-R (short neuropeptide F receptor): implicated via orthology, IEA based on NPY2R (Hsa); IEA based on NPY1R (Hsa)
- stj (straightjacket): implicated via orthology, IEA based on unc-36 (Cel)
- stol (stolid): implicated via orthology, IEA based on unc-36 (Cel)
- Toll-9 (Toll-9): marker via orthology, IEA based on TLR3 (Hsa)
- Trhn (Tryptophan hydroxylase neuronal): implicated via orthology, IEA based on TPH1 (Hsa)
- trp (transient receptor potential): implicated via orthology, IEA based on trp-2 (Cel)
- Trpgamma (Transient receptor potential cation channel gamma): implicated via orthology, IEA based on trp-2 (Cel)
- trpl (transient receptor potential-like): implicated via orthology, IEA based on trp-2 (Cel)
- vn (vein): implicated via orthology, IEA based on NRG1 (Hsa)

Disease: nicotine dependence
A substance dependence that is characterized by a physical dependence on nicotine.
Identifier: DOID:0050742
Synonyms: Nicotine Use Disorder; Tobacco Dependence; tobacco use disorder
Parent terms: is a substance dependence
